Organism: Candidozyma auris
Source: Gene Ontology annotations
Aspect: biological process
Evidence codes: IEA electronic annotation

Genes annotated directly (3):
- B9J08_001429: acts upstream of or within, IEA
- CJI97_002349: acts upstream of or within, IEA
- B9J08_001687: acts upstream of or within, IEA

Further genes annotated to more specific terms (112):
- B9J08_000012
- B9J08_000020
- B9J08_000026
- B9J08_000075
- B9J08_000186
- B9J08_000273
- B9J08_000646
- B9J08_000800
- B9J08_000816
- B9J08_001298
- B9J08_001602
- B9J08_001606
- B9J08_001701
- B9J08_001772
- B9J08_001850
- B9J08_001875
- B9J08_001893
- B9J08_001975
- B9J08_001991
- B9J08_002020
- B9J08_002039
- B9J08_002125
- B9J08_002350
- B9J08_002495
- B9J08_002554
- B9J08_002742
- B9J08_002994
- B9J08_003309
- B9J08_003371
- B9J08_003508
- B9J08_003581
- B9J08_003632
- B9J08_003664
- B9J08_003728
- B9J08_003809
- B9J08_003860
- B9J08_003951
- B9J08_004197
- B9J08_004225
- B9J08_004289
- B9J08_004393
- B9J08_004601
- B9J08_004748
- B9J08_004965
- B9J08_005134
- CJI97_000019
- CJI97_000027
- CJI97_000080
- CJI97_000188
- CJI97_000274
- CJI97_000275
- CJI97_000801
- CJI97_000809
- CJI97_000818
- CJI97_000827
- CJI97_000834
- CJI97_000874
- CJI97_001307
- CJI97_001356
- CJI97_001368
- CJI97_001704
- CJI97_001708
- CJI97_001894
- CJI97_002039
- CJI97_002094
- CJI97_002160
- CJI97_002182
- CJI97_002211
- CJI97_002316
- CJI97_002363
- CJI97_002433
- CJI97_002511
- CJI97_002521
- CJI97_002554
- CJI97_002796
- CJI97_002826
- CJI97_002911
- CJI97_003065
- CJI97_003210
- CJI97_003218
- CJI97_003384
- CJI97_003446
- CJI97_003582
- CJI97_003654
- CJI97_003705
- CJI97_003739
- CJI97_003821
- CJI97_003857
- CJI97_003881
- CJI97_003938
- CJI97_004018
- CJI97_004071
- CJI97_004261
- CJI97_004290
- CJI97_004329
- CJI97_004351
- CJI97_004371
- CJI97_004438
- CJI97_004456
- CJI97_004648
- CJI97_004704
- CJI97_004912
- CJI97_005012
- CJI97_005101
- CJI97_005218
- CJI97_005310
- CJI97_005321
- CJI97_005403
- CJI97_005432
- CJI97_005609
- CYR1 (adenylate cyclase)
- PDE1 (3',5'-cyclic-nucleotide phosphodiesterase PDE1)

GO term: nucleotide metabolic process
The chemical reactions and pathways involving a nucleotide, a nucleoside that is esterified with (ortho)phosphate or an oligophosphate at any hydroxyl group on the glycose moiety; may be mono-, di- or triphosphate; this definition includes cyclic nucleotides (nucleoside cyclic phosphates).
Identifier: GO:0009117
Synonyms: nucleotide metabolism
Parent terms: is a nucleoside phosphate metabolic process
Child terms with annotated genes: purine nucleotide metabolic process (85); pyrimidine nucleotide metabolic process (17); nucleotide biosynthetic process (72); nucleotide catabolic process (21); cyclic nucleotide metabolic process (4); ribonucleotide metabolic process (62); 2'-deoxyribonucleotide metabolic process (6); diadenosine polyphosphate metabolic process (2); nicotinamide nucleotide metabolic process (37)
